# cutaneous lupus erythematosus

Organism: Mus musculus
Source: Alliance of Genome Resources disease annotations
Evidence codes: IEA electronic annotation; TAS traceable author statement

A lupus erythematosus that causes skin lesions on parts of the body that are exposed to sunlight.

Associated genes (10):
- Anxa1 (annexin A1): implicated via orthology, IEA based on ANXA1 (Hsa)
- Ccr3 (C-C motif chemokine receptor 3): marker via orthology, IEA based on CCR3 (Hsa)
- Cd40 (CD40 antigen): marker via orthology, IEA based on CD40 (Hsa)
- Cd40lg (CD40 ligand): marker via orthology, IEA based on CD40LG (Hsa)
- H2-Aa (histocompatibility 2, class II antigen A, alpha): implicated via orthology, IEA based on HLA-DQA1 (Hsa)
- Il17a (interleukin 17A): marker via orthology, IEA based on IL17A (Hsa)
- Nat1 (N-acetyl transferase 1): implicated via orthology, IEA based on NAT2 (Hsa)
- Nat2 (N-acetyltransferase 2 (arylamine N-acetyltransferase)): implicated via orthology, IEA based on NAT2 (Hsa)
- Nat3 (N-acetyltransferase 3): implicated via orthology, IEA based on NAT2 (Hsa)
- Trex1 (three prime repair exonuclease 1): implicated, TAS (Trex1<tm1Tld>) PMID:28351661

Further genes annotated to more specific terms (1):
- Samhd1 (SAM domain and HD domain, 1)

Identifier: DOID:0050169
Synonyms: subacute cutaneous lupus erythematosus
Parent terms: is a skin disease; is a connective tissue disease; is a lupus erythematosus
Child terms with annotated genes: Chilblain lupus (2)
